tRNA-type intron splice site recognition and cleavage (GO:0000379)
Homo sapiens, miEAA, GO Annotations indirect mature

microRNAs (38):
hsa-miR-7-5p hsa-miR-619-3p hsa-miR-129-5p hsa-miR-5580-3p hsa-miR-142-3p hsa-miR-4747-5p hsa-miR-7852-3p hsa-miR-6760-5p hsa-miR-3202 hsa-miR-7515 hsa-miR-3681-3p hsa-miR-378a-3p hsa-miR-761 hsa-miR-6794-3p hsa-miR-9500 hsa-miR-197-3p hsa-miR-6073 hsa-miR-6510-5p hsa-miR-128-3p hsa-miR-490-3p hsa-miR-27b-3p hsa-miR-193b-3p hsa-miR-216a-3p hsa-miR-6731-5p hsa-miR-5196-5p
hsa-miR-1178-5p hsa-miR-4255 hsa-miR-27a-3p hsa-miR-26b-5p hsa-miR-4699-3p hsa-miR-8073 hsa-miR-190a-3p hsa-miR-484 hsa-miR-124-3p hsa-miR-8085 hsa-miR-4803 hsa-miR-3619-5p hsa-miR-214-3p
